Organism: Xenopus tropicalis
Source: Xenbase phenotype annotations

Genes whose perturbation gives this phenotype (1):
- nek2l (NIMA-related kinase 2 like): mRNA injection PMID:26493400; morpholino injection PMID:26493400

Phenotype: obsolete decreased cilium motility in ciliated epidermal cell
Identifier: XPO:0133501
